Organism: Homo sapiens
Source: Enrichr library Rummagene kinases
Set type: gene sets mined from supplementary tables of open-access papers
Resource: https://rummagene.com/

Genes (44):
- KIF3A (kinesin family member 3A)
- FOXC2 (forkhead box C2)
- PTPN11 (protein tyrosine phosphatase non-receptor type 11)
- RPGRIP1L (RPGRIP1 like)
- GLI3 (GLI family zinc finger 3)
- UMODL1 (uromodulin like 1)
- FBN2 (fibrillin 2)
- ELN (elastin)
- NFATC1 (nuclear factor of activated T cells 1)
- PRDM1 (PR/SET domain 1)
- SMAD2 (SMAD family member 2)
- DMRT2 (doublesex and mab-3 related transcription factor 2)
- MGP (matrix Gla protein)
- LBR (lamin B receptor)
- SOS1 (SOS Ras/Rac guanine nucleotide exchange factor 1)
- IDUA (alpha-L-iduronidase)
- SGCB (sarcoglycan beta)
- TSEN15 (tRNA splicing endonuclease subunit 15)
- NPPB (natriuretic peptide B)
- DNAAF11 (dynein axonemal assembly factor 11)
- ZNF638 (zinc finger protein 638)
- NODAL (nodal growth differentiation factor)
- CCT4 (chaperonin containing TCP1 subunit 4)
- TNFRSF21 (TNF receptor superfamily member 21)
- SCN4B (sodium voltage-gated channel beta subunit 4)
- KCNJ5 (potassium inwardly rectifying channel subfamily J member 5)
- ANKRD1 (ankyrin repeat domain 1)
- DST (dystonin)
- HCN4 (hyperpolarization activated cyclic nucleotide gated potassium channel 4)
- GATA5 (GATA binding protein 5)
- TBX1 (T-box transcription factor 1)
- CHD7 (chromodomain helicase DNA binding protein 7)
- CTNNA3 (catenin alpha 3)
- KCND2 (potassium voltage-gated channel subfamily D member 2)
- MYH10 (myosin heavy chain 10)
- IHH (Indian hedgehog signaling molecule)
- NSD2 (nuclear receptor binding SET domain protein 2)
- BCL11A (BCL11 transcription factor A)
- COL2A1 (collagen type II alpha 1 chain)
- PKD2 (polycystin 2, transient receptor potential cation channel)
- MYPN (myopalladin)
- TGFB1 (transforming growth factor beta 1)
- RBM20 (RNA binding motif protein 20)
- PCMTD2 (protein-L-isoaspartate (D-aspartate) O-methyltransferase domain containing 2)

Gene set: PMC8924128-Table 1.docx-0-ACVR1 ACVR1
Study: PMC8924128
